# Lung V2 (HLCA)-ann Finest level-Lymphatic EC Differentiating

Organism: Homo sapiens
Source: Enrichr library Azimuth 2023
Set type: marker genes of a cell type
Resource: https://azimuth.hubmapconsortium.org/

Genes (9):
- CAVIN2 (caveolae associated protein 2)
- CCL21 (C-C motif chemokine ligand 21)
- CLDN5 (claudin 5)
- GNG11 (G protein subunit gamma 11)
- IGFBP7 (insulin like growth factor binding protein 7)
- TCF4 (transcription factor 4)
- TFF3 (trefoil factor 3)
- TFPI (tissue factor pathway inhibitor)
- TIMP3 (TIMP metallopeptidase inhibitor 3)
